TG(20:2n6/18:2(9Z,12Z)/20:2n6)
Homo sapiens, Harmonizome dataset HMDB Metabolites of Enzymes

Link: http://www.hmdb.ca/metabolites/HMDB53459
Set type: metabolite
Association: protein-metabolite associations by manual literature curation
Measurement: association by literature curation

Genes (34):
- APOA1 (apolipoprotein A1)
- APOA4 (apolipoprotein A4)
- APOA5 (apolipoprotein A5)
- APOB (apolipoprotein B)
- APOC3 (apolipoprotein C3)
- APOE (apolipoprotein E)
- CD36 (CD36 molecule (CD36 blood group))
- CEL (carboxyl ester lipase)
- CES1 (carboxylesterase 1)
- CETP (cholesteryl ester transfer protein)
- CPT1A (carnitine palmitoyltransferase 1A)
- CPT1B (carnitine palmitoyltransferase 1B)
- CPT2 (carnitine palmitoyltransferase 2)
- DGAT1 (diacylglycerol O-acyltransferase 1)
- DGAT2 (diacylglycerol O-acyltransferase 2)
- LIPA (lipase A, lysosomal acid type)
- LIPC (lipase C, hepatic type)
- LIPE (lipase E, hormone sensitive type)
- LIPF (lipase F, gastric type)
- LIPG (lipase G, endothelial type)
- LPL (lipoprotein lipase)
- MGLL (monoglyceride lipase)
- MOGAT1 (monoacylglycerol O-acyltransferase 1)
- MOGAT2 (monoacylglycerol O-acyltransferase 2)
- MOGAT3 (monoacylglycerol O-acyltransferase 3)
- MTTP (microsomal triglyceride transfer protein)
- P4HB (prolyl 4-hydroxylase subunit beta)
- PLB1 (phospholipase B1)
- PNLIP (pancreatic lipase)
- PNLIPRP1 (pancreatic lipase related protein 1)
- PNLIPRP2 (pancreatic lipase related protein 2 (gene/pseudogene))
- PNPLA3 (patatin like domain 3, 1-acylglycerol-3-phosphate O-acyltransferase)
- PNPLA4 (patatin like domain 4, phospholipase and triacylglycerol lipase)
- SLC27A1 (solute carrier family 27 member 1)
